Organism: Drosophila melanogaster
Source: Gene Ontology annotations
Aspect: molecular function
Evidence codes: IDA direct assay; IMP mutant phenotype

Genes annotated directly (3):
- Charon (charon): enables, IMP PMID:27527593
- gce (germ cell-expressed bHLH-PAS): enables, IDA PMID:30455350
- Trl (Trithorax-like): enables, IMP PMID:10347208; IDA PMID:8107823

Further genes annotated to more specific terms (105):
achi, Adf1, apt, Atf-2, bs, Camta, Cf2, CG10348, CG10431, CG10462, CG11247, CG12071, CG12769, CG14667, CG14710, CG15269, CG15715, CG1602, CG1647, CG1663, CG17328, CG17385, CG17801, CG17806, CG18081,
CG2129, CG31365, CG32767, CG4374, CG6689, CG7101, CG8089, ci, Clamp, cnc, crc, D, da, Dif, dl, dmrt11E, dmrt93B, dmrt99B, dsx, E2f1, EcR, Eip74EF, erm, exd, foxo,
ftz, ftz-f1, gcm, gcm2, gem, grh, ham, Hand, Hinfp, hth, ich, kay, Mad, Med, Mef2, Mitf, Mrtf, Myb, Nf-YB, nub, oc, onecut, opa, pad, pan,
Paris, pdm2, Pdp1, peb, pnt, Pph13, Rel, repo, sc, sens, sim, sima, Sox14, Sox15, Sox21a, Sox21b, SoxN, SREBP, srp, Sry-delta, Stat92E, Su(H), TfAP-2, tgo, trh,
usp, vis, vvl, ZIPIC, zld

GO term: DNA-binding transcription activator activity
A DNA-binding transcription factor activity that activates or increases transcription of specific gene sets.
Identifier: GO:0001216
Parent terms: is a DNA-binding transcription factor activity
Child terms with annotated genes: DNA-binding transcription activator activity, RNA polymerase II-specific (106)
